# ZNF843 (zinc finger protein 843)

Organism: Homo sapiens
Source: ChEA3 tissue library, urinary
Content: genes co-expressed with the factor in samples of this tissue

Co-expressed genes (300):
ZNF556, TERB1, SLC19A4P, RP11-586D19.1, CRX, TMEM239, LRTOMT, BEND2, CTB-134H23.3, NLRP12, DNAAF1, RP11-266L9.1, RBM22P2, PCDHA9, OR7D2, SVOP, ZBTB8B, CTRC, DAND5, RP11-270M14.1, ELOCP33, FAM221A, CTC-539A10.7, TCF23, C5AR2,
HAMP, RP11-809N15.3, SAG, CCDC27, PTGES3L, CASP16P, SLC26A8, PRSS40A, CTD-2521M24.4, NPFFR1, SLC24A4, CIBAR1P2, SV2C, RP11-307A17.2, ADGRD2, OR51E2, C1orf167, WDR31, CDHR4, CA6, IZUMO2, RP11-570L14.1, MORN3, OTUD6A, ABHD1,
DRAXIN, TBC1D27P, OPRD1, AL354828.1, C2orf81, CD300LG, KIR3DX1, P2RX5-TAX1BP3, TSLIG3C, CEACAM8, IARS2P1, AC105339.1, ZNF793, PABIR3, KCNA7, RP11-111M22.2, ATP1B4, GPR82, MS4A10, IHO1, MRPS17P1, PRR23C, MTND2P12, PRLHR, NKAP,
CFAP97D1, MPLKIP, PAAF1, RP11-77H9.1, AP4S1, TLCD2, ASB18, CFAP107, KRT42P, GFI1B, ZNF674, NOS2P3, LRRD1, XAGE5, ZNF70, CIMIP5, DHODH, DNAAF6, RP11-286N22.8, RP11-339B9.1, FCRL2, FBXO48, ZKSCAN3, DNAJC5B, CTD-3105H18.14,
RPS6P20, HOATZ, KCTD19, RP1-34L19.1, RAD51D, HMGB1P8, BRDT, PRR19, ZNF716, MPIG6B, FRRS1L, AC111200.2, FAAP24, FCAR, BLOC1S6, TCEANC2, ZNF169, SLC13A5, TMEM266, CNBD2, MEFV, GTF2IP11, ZC3H12D, FAM227A, BCAS4,
CHST6, RP11-566K19.12, COL20A1, TRUB2, METTL21A, MTO1, RILPL2, USHBP1, SPN, SLC5A5, SLC36A3, ZNF829, CSF2RA, XPNPEP3, HINFP, CYP2B7P, MOGAT3, ZNF490, CSTL1, TAF8, GOSR1, RP11-310N16.1, ZBTB8A, ZBTB25, IL12RB1,
ZNF382, DMBT1L1, NANOGP1, GNRHR2, EFCAB11, CCDC81, TTC16, C1orf141, SPP2, RP11-624J6.2, GPR12, RP11-58E21.1, ZNF665, GRM6, STKLD1, WFDC8, ZBTB3, BNIP3P28, AP006285.1, AP006285.2, SLC27A5, ATCAY, ZNF273, RPL29P25, ZDHHC24,
SLIRP-OT1, KLHL33, LDHBP1, ZNF774, PMCHL1, RASGRP3, PSPN, LCTL, RNF222, CA5A, RP3-499B10.3, RP4-701O16.5, TRPC5, A1BG, NME6, RP11-15G8.1, AKNAD1, RPS6KA5, CIROZ, PRR27, RP11-44F14.1, AC016712.1, UQCRHL, CCDC73, ZNF835,
RP13-130D24.1, SLC25A45, PXMP4, POLN, TMEM192, BCL2L14, LY9, TSSC2, FLJ42102, C12orf43, CACNG8, STRC, CTD-3006G17.2, ZNF383, TLCD3B, FAM9C, AACS, IL40, CTCFL, RP11-805L22.2, PRAM1, GFOD2, CNR2, CHRNB4, PSMD9,
MTND1P10, RP11-1016B18.1, DMC1, ARL11, TMEM236, MTND4P30, STMND1, E2F3P2, RP11-483G21.3, COX18, ZNF90P3, AKR1D1, NEK5, CHST12, PANO1, FRMPD2, NIBAN3, AMD1P4, SLC4A8, DCDC1, SLC52A1, DFFB, AP1M1, CCDC38, DYDC1,
ZNF347, TCEANC, NIM1K, LYRM4, RNF115, AGBL2, SPATA21, ZNF713, MYCBPAP, NSRP1, CLN3, RP5-859M6.1, RP11-331G2.6, COX6B2, C4orf36, CNKSR3, C17orf75, LPO, GABPB2, L2HGDH, CIDECP1, SWSAP1, ORC4, SPATA31C1, SSTR2,
DZANK1, CYP1A2, GRAMD4P7, CEACAM22P, C3orf62, CEP43, OR7E94P, HNRNPA1P54, TBXA2R, RP11-229P13.2, TRAPPC2, RTBDN, PLEKHD1, SCAI, SPRED3, TRIM73, PRXL2C, RP11-169L17.3, RILPL1, ATP6V0A2, HEMK1, VSIG1, FAM74A4, SPMIP5, DNAJC24
